PLXDC1 (Homo sapiens): relations recorded in curated interaction databases

PLXDC1 interacts with C5AR2 (IntAct/BioGRID) [PMID 28298427]; GPR35 (IntAct/BioGRID) [PMID 28298427]; NID1 (HPRD) [PMID 16574105]; NRF1 (BioGRID) [PMID 21516116]; PCNA (IntAct) [PMID 26030842]; PSMD14 (BioGRID) [PMID 30745168].